Gene list: PTPN6
Species: Homo sapiens
Database: Harmonizome dataset Pathway Commons Protein-Protein Interactions
Description: protein tyrosine phosphatase, non-receptor type 6. The protein encoded by this gene is a member of the protein tyrosine phosphatase (PTP) family. PTPs are known to be signaling molecules that regulate a variety of cellular processes including cell growth, differentiation, mitotic cycle, and oncogenic transformation. N-terminal part of this PTP contains two tandem Src homolog (SH2) domains, which act as protein phospho-tyrosine binding domains, and mediate the interaction of this PTP with its substrates. This PTP is expressed primarily in hematopoietic cells, and functions as an important regulator of multiple signaling pathways in hematopoietic cells. This PTP has been shown to interact with, and dephosphorylate a wide spectrum of phospho-proteins involved in hematopoietic cell signaling. Multiple alternatively spliced variants of this gene, which encode distinct isoforms, have been reported. [provided by RefSeq, Jul 2008] (NCBI Entrez Gene Database, 5777)
Link: http://www.ncbi.nlm.nih.gov/gene/5777
Set type: interacting protein
Association: protein-protein associations from low-throughput or high-throughput protein-protein interaction data
Measurement: association by data aggregation

Genes (683):
ABI1, ABL1, ABR, ACAP2, ACSF2, ACTN1, ACTN4, ADRM1, AGK, AKT1, AKT2, AKT3, ANAPC7, ANKFY1, ANXA1, ANXA6, ANXA9, AP1S1, AP2A1, AP2A2, AP2B1, AP2M1, AP3B1, AP3D1, AP3M1,
AP3S1, APPL2, ARAF, ARAP3, ARCN1, ARF6, ARFGEF1, ARFGEF2, ARFRP1, ARHGAP1, ARHGAP17, ARHGAP18, ARHGAP35, ARHGAP8, ARHGEF1, ARHGEF10L, ARHGEF2, ARHGEF26, ARHGEF7, ARL15, ARL2, ARL5A, ARL6IP1, ARL8B, ATG3,
ATP6V0C, ATP6V1A, ATP6V1B2, ATP6V1C2, ATP6V1D, ATP6V1E1, ATP6V1H, ATR, ATXN2L, B2M, BAIAP2, BCAP31, BCR, BIN1, BLK, BLNK, BLOC1S1, BLOC1S2, BLOC1S4, BNIP1, BTLA, BUB3, C1orf116, CAB39, CALM1,
CALR, CASK, CASP8, CAV1, CBL, CD22, CD247, CD300LF, CD33, CD37, CD3D, CD3E, CD3G, CD4, CD5, CD72, CD79A, CD79B, CD8A, CD8B, CDC23, CDC42, CDC42BPB, CDC42BPG, CDC42SE2,
CDH2, CDIPT, CDK1, CDK11A, CDK5, CEACAM1, CHD8, CHEK1, CHMP6, CHP1, CIB1, CISD2, CKAP5, CLASP2, CLCN7, CLEC4A, CLN5, CLPB, CLTA, COG3, COG4, COG5, COPB1, COPB2, COPE,
COPZ1, CPLX1, CSF2RB, CSNK1D, CSNK2A2, CTNNB1, CTNND1, CTSA, CUX1, CUZD1, CXCR4, DCAF7, DCTN2, DGKQ, DHX8, DIAPH1, DNAJA2, DNM1L, DOCK1, DOCK5, DOCK9, DOK1, DOP1B, DTNBP1, DUSP3,
DYNC1I2, DYNC1LI1, DYNC1LI2, DYNLL1, DYNLRB1, DYRK1A, ECSIT, EGFR, EHD1, EHD4, ELMO3, EPB41L2, EPB41L5, EPHB2, EPO, EPOR, ERBB3, ERBIN, ERGIC1, ERGIC2, ERLIN2, ESR1, EXOC1, EXOC2, EXOC3,
EXOC4, EXOC5, EXOC6, EXOC7, EXOC8, EXPH5, FAS, FCER1A, FCER1G, FCGR2B, FCRL3, FERMT1, FGD3, FGD4, FGR, FIG4, FLII, FLT3, FNBP1L, FYB1, FYN, GAB2, GADD45GIP1, GALC, GAPVD1,
GBA1, GBF1, GDI2, GHR, GM2A, GNA11, GNAQ, GNB1, GNG2, GOLGA7, GOLIM4, GOLPH3, GOLPH3L, GOLT1B, GOPC, GOSR1, GOSR2, GPRC5A, GRB2, GRTP1, GSK3B, GTPBP1, HAUS1, HAUS3, HAX1,
HCK, HGS, HIP1, HIP1R, HLA-A, HLA-B, HLA-DPA1, HLA-DPB1, HLA-DQA1, HLA-DQA2, HLA-DQB1, HLA-DQB2, HLA-DRA, HLA-DRB1, HLA-DRB3, HLA-DRB4, HLA-DRB5, HOOK1, HOOK2, HOXA10, HRAS, HSPA1B, HTT, IFNA1, IFNA10,
IFNA14, IFNA16, IFNA17, IFNA2, IFNA21, IFNA4, IFNA5, IFNA6, IFNA7, IFNA8, IFNAR1, IFNAR2, IFNB1, IFNG, IFNGR1, IFNGR2, IGHE, IL2RB, IL4R, IL6ST, ILK, INSR, IRF9, IRS1, IRS2,
IRS4, IST1, ITGB4, ITPK1, JAK1, JAK2, JAK3, KARS1, KDR, KHDRBS1, KIF11, KIF5B, KIR2DL1, KIR2DL3, KIR2DL5A, KIT, KITLG, KLC1, KLC2, KLC4, KLRB1, KLRC1, KNTC1, LAIR1, LAMP1,
LAMP2, LAMTOR3, LANCL1, LCK, LCP2, LEMD3, LIFR, LILRB1, LILRB2, LILRB4, LIN7C, LRBA, LRCH1, LSG1, LYN, MAD2L1, MAP1S, MAP2K2, MAP2K3, MAP2K4, MAP3K4, MAPK1, MAPK13, MAPK14, MAPK3,
MAPK8, MAPKAPK2, MAX, MCM2, MOB1B, MON2, MOSPD2, MPIG6B, MS4A2, MTOR, MVB12A, MVP, MYC, MYH9, MYO6, MYOF, NAAA, NAGLU, NAPA, NAPG, NCAPG, NCSTN, NEDD1, NEK6, NEK9,
NEU1, NF1, NF2, NFAT5, NHERF2, NIBAN2, NKIRAS2, NOS1, NRAS, NSF, NTRK1, NUDC, OPA1, OSBP, OSBPL11, OSBPL3, OSBPL8, OXSR1, PABPC1, PACSIN2, PAG1, PANK4, PCTP, PCYOX1, PDCD1,
PDCD4, PDGFRB, PDS5A, PDS5B, PDZD8, PECAM1, PGAM5, PHLDA2, PHLDA3, PICK1, PIK3CA, PIK3R1, PIK3R4, PILRA, PILRB, PITPNA, PITPNM1, PJA1, PLA2G4A, PLCG1, PLEK2, PLEKHA1, PLEKHF2, PLIN3, PMF1,
PPM1B, PPP1CA, PPP2R1B, PPP2R2A, PPT1, PRKAA1, PRKAB1, PRKAG1, PRKAR2A, PRKCA, PRKCB, PRKCD, PRKCE, PRKCG, PRKCH, PRKCI, PRKCQ, PRKCZ, PRKDC, PSAP, PSEN1, PSPC1, PTK2, PTK2B, PTP4A1,
PTPN1, PTPN11, PTPN9, PTPRC, RAB11FIP5, RAB13, RAB18, RAB1A, RAB1B, RAB20, RAB21, RAB25, RAB2A, RAB35, RAB3GAP2, RAB43, RAB5A, RAB5B, RAB7A, RAB8A, RAB9A, RABL2A, RAC1, RALA, RALB,
RANBP1, RANGAP1, RAP1A, RAP1GDS1, RAP2B, RB1, RBX1, REPS1, RHEB, RHOA, RHOF, RHOG, RHOT1, RHOT2, RIC8A, RIN1, RINT1, RMND1, ROCK1, ROS1, RPL3, RPL4, RPS6KA1, RPS6KA3, RPS6KA4,
RPS6KA5, RRAS, RRAS2, RSU1, RUFY1, SACK1G, SACM1L, SAMD4B, SCAMP1, SCAMP2, SCAMP3, SCAMP4, SCARB2, SCFD2, SCYL1, SDF4, SEC22B, SEC31A, SEC61A1, SEC61B, SEC61G, SEL1L, SELENBP1, SEPTIN10, SEPTIN11,
SEPTIN2, SEPTIN7, SEPTIN8, SEPTIN9, SFT2D2, SGK3, SH2D3A, SH3BP1, SH3BP2, SH3GL2, SH3GLB1, SH3GLB2, SHC1, SHD, SIGLEC10, SIGLEC11, SIGLEC12, SIGMAR1, SIK3, SIRPA, SKP1, SLAMF6, SLC25A12, SLC30A9, SMAD2,
SMAD3, SMAD4, SMC1A, SMC3, SMC4, SMURF2, SNAP23, SNAP29, SNAPIN, SNF8, SNTB2, SNW1, SNX1, SNX12, SNX13, SNX14, SNX15, SNX17, SNX2, SNX27, SNX3, SNX4, SNX5, SNX6, SNX7,
SNX8, SNX9, SOCS3, SOS1, SPATA2, SPC25, SPRY1, SPRY2, SPRY3, SPRY4, SQOR, SRC, SSTR2, STAM, STARD7, STAT1, STAT2, STAT3, STAT5A, STAT5B, STAT6, STEAP3, STK38, STK39, STOML2,
STX12, STX17, STX18, STX3, STX4, STX5, STX7, STXBP2, STXBP3, SYK, SYNJ2BP, TAGLN2, TAOK1, TAOK3, TAP1, TAP2, TBC1D1, TBC1D10B, TBC1D15, TBC1D17, TBC1D4, TBC1D9B, TCP1, TELO2, TFG,
TGFBRAP1, TJP2, TLN1, TLR10, TM9SF1, TMED1, TMEM62, TNFAIP8, TNFRSF1A, TNK1, TRA, TRAC, TRAF6, TRAPPC3, TRAPPC4, TRAPPC5, TRB, TRBC1, TRBV12-3, TREML1, TRIM28, TSC1, TSG101, TTC19, TTI1,
TUBGCP2, TXLNA, TXN, TYK2, U2AF2, UBC, UNC93B1, URGCP, USE1, USO1, USP7, USP9X, VAC14, VAMP3, VAPA, VAPB, VASP, VAV1, VAV2, VEGFA, VPS11, VPS16, VPS18, VPS25, VPS26A,
VPS28, VPS29, VPS33A, VPS33B, VPS35, VPS36, VPS37B, VPS39, VPS45, VPS51, VPS52, VRK1, VTA1, WASH2P, WASHC4, WASHC5, WDFY1, WDFY3, WLS, WWP2, XPO4, XPO7, XPOT, YES1, YIF1A,
YKT6, YTHDF2, YY1, ZAP70, ZFPL1, ZFYVE9, ZW10, ZWILCH
